Human rhinovirus A18 2C
Homo sapiens, Enrichr library Virus-Host PPI P-HIPSTer 2020

Set type: human proteins that interact, or are predicted to interact, with a virus or viral protein
Resource: http://phipster.org/

Genes (17):
ATAD3A, ATM, BCS1L, BRCA1, GRB2, KATNAL2, PSMC1, PSMC4, PSMC6, SRC, STAT1, TAP2, TERF1, TERF2, TK1, VCP, YME1L1
